Transcription factor: BCL11B (BCL11 transcription factor B)
Species: Homo sapiens
Database: ChEA3, ARCHS4 co-expression library
Content: the 300 genes whose expression follows the factor's most closely across public RNA-seq samples

Co-expressed genes (300):
TCF7, NFIB, ETS1, NFIA, BCL11A, IKZF1, GVINP1, ZAP70, FYB1, PTPRC, CCDC88C, LEF1, AKNA, TMC8, ATM, RBL2, NLRC3, ARHGEF1, EVL, ITK, CD3E, IL7R, BTN3A1, CD28, RCAN3,
SEMA4D, ITGAL, CD247, CYTH1, CD3G, ARHGAP45, RASGRP1, RASGRP2, TRAF3IP3, NLRC5, TRABD2A, STK4, WIPF1, SLFN5, ARHGAP30, CYLD, DOCK8, ACAP1, CARD11, KLF2, SOX11, CD6, STK10, LCP2, FYN,
PAG1, NEUROD6, KIF21B, CAMK4, DOCK10, SPOCK2, TBC1D10C, CD7, SMCHD1, CARMIL2, FGD3, RASAL3, DEF6, SLFN12L, NLRP1, MLLT6, PCED1B, RIPOR2, SUN2, RUNX1T1, SPATA13, STK17B, MAP3K1, CNOT6L, SSH2,
OXNAD1, PSD4, E2F3P1, P2RY8, GPR174, RESF1, TNRC6B, JAK3, RASA3, INPP4A, PIK3CD, RNF213, ANKRD44, DOCK2, CD96, SOX4, MBNL1, PDE7A, KLF12, CYTIP, TXNIP, RORA, KRT73, KAT6A, CYFIP2,
TRAJ19, IL16, CD5, ITGA4, SETD1B, SYNE2, FCMR, LIMD2, LAT, GIMAP4, RASSF5, TSPAN14, GIMAP1, GPRIN3, BTN3A3, TMC6, DENND2D, SEPTIN1, CORO1A, RHOH, DGKA, JADE2, SATB1, PTPN4, PDE3B,
KLF13, HECA, TRAC, ZBTB18, CHMP7, CDC42SE2, FMNL1, TRANK1, CDC42, EMB, EPB41, NKTR, PSTPIP1, TMEM63A, PIK3IP1, HCLS1, DCX, BACH2, TRAT1, FAM78A, CD8B, CEP85L, ARHGAP25, PPP2R5C, ZC3H12D,
EPC1, OGT, ATP8B2, DOCK11, FOXG1, CLEC2D, LRRC37A2, ITPKB, CXCR4, CCDC88B, EPHA5, CDC42SE1, IL10RA, MGAT4A, CTNNA1, LBH, SOX5, ARHGAP4, DENND1C, HELB, SASH3, KRT72, TESPA1, CD8A, KLRD1,
ZNF101, PRKCH, KDM7A, USP3, KDM2A, KIDINS220, CRLF3, RASA2, CHD3, PGGHG, SORL1, HLA-E, SYNRG, TMEM131L, SNRK, ZNF831, PRKY, CCM2, MYO1G, CASP8, EEIG1, SEPTIN6, LNPEP, TNRC6C, FLT3LG,
PTPRCAP, RNF166, ERAP2, CDC14A, TRBC2, CD3D, CD48, B2M, PARP8, APOL6, TNFRSF25, MDM4, GIMAP8, AAK1, ST6GAL2, BICRAL, UBASH3A, P2RY10, GIMAP6, GIMAP1-GIMAP5, TC2N, CARD8, FNBP1, STAT5B, SCML4,
RNF125, CDKN1B, RNF44, KLRK1, LCOR, PBXIP1, NUDT3, TRBC1, NIN, SP110, HERC1, GPSM3, TNFAIP3, TAGAP, XPR1, PLCL2, TMEM154, EVI2B, KMT2E, ADCY7, TRIM38, SMG1, ZBTB37, RHOC, MYT1L,
CCR4, DDX5, ATXN7, JAML, TRIM22, ARHGAP15, LCK, DPYSL2, PCNX1, SH2D1A, ARAP2, RGS14, XRN1, GBP5, BCL2, MYCBP2, ZNF276, ADD2, IL2RG, TCP11L2, IKZF3, GIMAP5, ADD3, AKAP13, MARCHF6,
HNRNPH1, CNTNAP2, SP4, ADGRE5, PRDX6, ATP11B, ARL4C, CRACR2A, APBB1IP, CD63, RBM33, NECTIN2, HIVEP2, KMT2A, DDX6, MARF1, RAC2, SLC12A6, ZBTB25, CFLAR, CNTRL, PLCB2, SELL, PCSK7, CD37
